Organism: Homo sapiens
Source: Harmonizome dataset GAD Gene-Disease Associations
Set type: disease
Association: gene-disease associations curated from genetic association studies
Measurement: genetic association by data aggregation from genome-wide association and other genetic association studies

Genes (7):
- LILRA4 (leukocyte immunoglobulin like receptor A4)
- KLRC4 (killer cell lectin like receptor C4)
- IL19 (interleukin 19)
- CD5 (CD5 molecule)
- TOPBP1 (DNA topoisomerase II binding protein 1)
- IL16 (interleukin 16)
- POLB (DNA polymerase beta)

Gene list: dna damage; leukemia, lymphocytic, chronic, b-cell
disease cluster belonging to disease group cancer (Genetic Association Database)
